hypoxanthine phosphoribosyltransferase activity
Xenopus tropicalis, Gene Ontology annotations

Catalysis of the reaction: IMP + diphosphate = hypoxanthine + 5-phospho-alpha-D-ribose 1-diphosphate.

Identifier: GO:0004422
Parent terms: is a purine phosphoribosyltransferase activity
Aspect: molecular function
Evidence codes: IBA biological aspect of ancestor; IEA electronic annotation

Genes annotated directly (2):
- hprt1 (hypoxanthine phosphoribosyltransferase 1): enables, IEA; IBA
- prtfdc1 (phosphoribosyl transferase domain containing 1): enables, IEA
